MTSS2 (Homo sapiens): relations recorded in MSigDB transcription factor motif sets

MTSS2 has its expression controlled by ESRRA; MAZ; SF1; TCF3.